Organism: Homo sapiens
Source: miEAA, NPInter mature

microRNAs (1):
- hsa-miR-106a-3p

microRNA set: RP11-687F6.1
